# ACCACUU

Organism: Homo sapiens
Source: miEAA, miRBase Seed family mature

microRNAs (1):
hsa-miR-1255b-2-3p
